# Shock

Organism: Homo sapiens
Source: Human Phenotype Ontology gene annotations

The state in which profound and widespread reduction of effective tissue perfusion leads first to reversible, and then if prolonged, to irreversible cellular injury.

Genes with this phenotype in their diseases (4):
- TRDN (triadin): catecholaminergic polymorphic ventricular tachycardia 5 (OMIM:615441, 1/3)
- TNF (tumor necrosis factor): immunodeficiency 127 (OMIM:620977, 1/2)
- RFC4 (replication factor C subunit 4): Morimoto-Ryu-Malicdan neuromuscular syndrome (OMIM:621010, 1/1)
- SPOUT1 (SPOUT domain containing methyltransferase 1): neurodevelopmental disorder with poor growth, seizures, and brain abnormalities (OMIM:621154, 1/1)

Further genes annotated to more specific terms (14):
ABCC6, ATRX, DNM1L, DSP, JUP, LMOD2, MYL2, NAA10, PSMB9, RPL3L, SCNN1A, SCNN1B, SCNN1G, SDHA

Identifier: HP:0031273
Parent terms: is a Abnormal cardiovascular system physiology
Child terms with annotated genes: Cardiogenic shock (9); Hypovolemic shock (5)
